Gene list: GOBP_NEUROMUSCULAR_PROCESS
Species: Homo sapiens
Database: MSigDB 2026.2.Hs, GO biological process
Description: neuromuscular process
Exact source: GO:0050905

Members (100):
- ACTN3 (actinin alpha 3)
- ADGRD1 (adhesion G protein-coupled receptor D1)
- ADORA2A (adenosine A2a receptor)
- AGTPBP1 (ATP/GTP binding carboxypeptidase 1)
- ATP2A1 (ATPase sarcoplasmic/endoplasmic reticulum Ca2+ transporting 1)
- BACE1 (beta-secretase 1)
- C12orf57 (chromosome 12 open reading frame 57)
- CA3 (carbonic anhydrase 3)
- CASQ1 (calsequestrin 1)
- CAV3 (caveolin 3)
- CCDC78 (coiled-coil domain containing 78)
- CDH23 (cadherin related 23)
- CHRNA1 (cholinergic receptor nicotinic alpha 1 subunit)
- CHRNB1 (cholinergic receptor nicotinic beta 1 subunit)
- CHRND (cholinergic receptor nicotinic delta subunit)
- CHRNE (cholinergic receptor nicotinic epsilon subunit)
- CHRNG (cholinergic receptor nicotinic gamma subunit)
- CHUK (component of inhibitor of nuclear factor kappa B kinase complex)
- CLN3 (CLN3 lysosomal/endosomal transmembrane protein, battenin)
- CLRN1 (clarin 1)
- CNTNAP1 (contactin associated protein 1)
- CNTNAP2 (contactin associated protein 2)
- CTNNA2 (catenin alpha 2)
- DCANP1 (dendritic cell associated nuclear protein 1)
- DCTN1 (dynactin subunit 1)
- DLG4 (discs large MAGUK scaffold protein 4)
- DMD (dystrophin)
- DMPK (DM1 protein kinase)
- DRD2 (dopamine receptor D2)
- DRD3 (dopamine receptor D3)
- EDNRA (endothelin receptor type A)
- EEF2 (eukaryotic translation elongation factor 2)
- FKBP1A (FKBP prolyl isomerase 1A)
- GAA (alpha glucosidase)
- GCH1 (GTP cyclohydrolase 1)
- GLRA1 (glycine receptor alpha 1)
- GLRB (glycine receptor beta)
- GNAS (GNAS complex locus)
- GRID2 (glutamate ionotropic receptor delta type subunit 2)
- GSTM2 (glutathione S-transferase mu 2)
- GSTO1 (glutathione S-transferase omega 1)
- HOXA1 (homeobox A1)
- HSP90AA1 (heat shock protein 90 alpha family class A member 1)
- JSRP1 (junctional sarcoplasmic reticulum protein 1)
- KBTBD13 (kelch repeat and BTB domain containing 13)
- KCNA1 (potassium voltage-gated channel subfamily A member 1)
- KCNAB2 (potassium voltage-gated channel subfamily A regulatory beta subunit 2)
- KCNJ2 (potassium inwardly rectifying channel subfamily J member 2)
- KCNQ1 (potassium voltage-gated channel subfamily Q member 1)
- MAP1A (microtubule associated protein 1A)
- MB (myoglobin)
- MYCBP2 (MYC binding protein 2)
- MYH14 (myosin heavy chain 14)
- MYH3 (myosin heavy chain 3)
- MYH7 (myosin heavy chain 7)
- MYH8 (myosin heavy chain 8)
- MYO7A (myosin VIIA)
- NEUROG1 (neurogenin 1)
- NLGN2 (neuroligin 2)
- NPR2 (natriuretic peptide receptor 2)
- NRXN1 (neurexin 1)
- OPA3 (outer mitochondrial membrane lipid metabolism regulator OPA3)
- PAFAH1B1 (platelet activating factor acetylhydrolase 1b regulatory subunit 1)
- PCDH15 (protocadherin related 15)
- PRKD1 (protein kinase D1)
- PRRT2 (proline rich transmembrane protein 2)
- PTEN (phosphatase and tensin homolog)
- PVALEF (parvalbumin like EF-hand containing)
- RCSD1 (RCSD domain containing 1)
- REST (RE1 silencing transcription factor)
- SCN4A (sodium voltage-gated channel alpha subunit 4)
- SHANK1 (SH3 and multiple ankyrin repeat domains 1)
- SHANK3 (SH3 and multiple ankyrin repeat domains 3)
- SLC8A3 (solute carrier family 8 member A3)
- STAC (SH3 and cysteine rich domain)
- STAC2 (SH3 and cysteine rich domain 2)
- STAC3 (SH3 and cysteine rich domain 3)
- STRA6 (signaling receptor and transporter of retinol STRA6)
- STRIT1 (small transmembrane regulator of ion transport 1)
- SYNM (synemin)
- TCAP (titin-cap)
- TIFAB (TIFA inhibitor)
- TMEM150C (transmembrane protein 150C)
- TNF (tumor necrosis factor)
- TNNC1 (troponin C1, slow skeletal and cardiac type)
- TNNC2 (troponin C2, fast skeletal type)
- TNNI1 (troponin I1, slow skeletal type)
- TNNI2 (troponin I2, fast skeletal type)
- TNNI3 (troponin I3, cardiac type)
- TNNT1 (troponin T1, slow skeletal type)
- TNNT3 (troponin T3, fast skeletal type)
- TPP1 (tripeptidyl peptidase 1)
- TTN (titin)
- TUBA1A (tubulin alpha 1a)
- UBA5 (ubiquitin like modifier activating enzyme 5)
- UCN (urocortin)
- USH1C (USH1 protein network component harmonin)
- USH1G (USH1 protein network component sans)
- VPS35 (VPS35 retromer complex component)
- VTI1A (vesicle transport through interaction with t-SNAREs 1A)
